Organism: Homo sapiens
Source: Enrichr library Orphanet Augmented 2021
Set type: genes associated with a disease
Resource: http://www.orphadata.org/

Genes (114):
- CD86 (CD86 molecule)
- FGL2 (fibrinogen like 2)
- APOL3 (apolipoprotein L3)
- UBAC2 (UBA domain containing 2)
- IL18RAP (interleukin 18 receptor accessory protein)
- BTN3A1 (butyrophilin subfamily 3 member A1)
- CD244 (CD244 molecule)
- ARHGAP30 (Rho GTPase activating protein 30)
- PSMB9 (proteasome 20S subunit beta 9)
- SELPLG (selectin P ligand)
- NCF1B (neutrophil cytosolic factor 1B (pseudogene))
- CCR5 (C-C motif chemokine receptor 5)
- NLRC5 (NLR family CARD domain containing 5)
- FGR (FGR proto-oncogene, Src family tyrosine kinase)
- BIN2 (bridging integrator 2)
- IL12A (interleukin 12A)
- CD53 (CD53 molecule)
- HCST (hematopoietic cell signal transducer)
- FYB1 (FYN binding protein 1)
- TLR1 (toll like receptor 1)
- SLAMF1 (signaling lymphocytic activation molecule family member 1)
- HLA-B (major histocompatibility complex, class I, B)
- CYTIP (cytohesin 1 interacting protein)
- MEFV (MEFV innate immunity regulator, pyrin)
- EVI2A (ecotropic viral integration site 2A)
- CCL4 (C-C motif chemokine ligand 4)
- IL10 (interleukin 10)
- LSP1 (lymphocyte specific protein 1)
- GBP2 (guanylate binding protein 2)
- GBP5 (guanylate binding protein 5)
- TNFRSF1B (TNF receptor superfamily member 1B)
- JAML (junction adhesion molecule like)
- KLRC4 (killer cell lectin like receptor C4)
- CD48 (CD48 molecule)
- SLAMF7 (SLAM family member 7)
- VNN2 (vanin 2)
- PARVG (parvin gamma)
- C4A (complement C4A (Chido/Rodgers blood group))
- CCR1 (C-C motif chemokine receptor 1)
- SP110 (SP110 nuclear body protein)
- MYO1G (myosin IG)
- IRF1 (interferon regulatory factor 1)
- GPR65 (G protein-coupled receptor 65)
- LAPTM5 (lysosomal protein transmembrane 5)
- TIPE2 (TNF alpha induced protein 8 like 2)
- PTPRC (protein tyrosine phosphatase receptor type C)
- IL12A-AS1 (IL12A antisense RNA 1)
- CTSS (cathepsin S)
- MNDA (myeloid cell nuclear differentiation antigen)
- TNFSF8 (TNF superfamily member 8)
- C3AR1 (complement C3a receptor 1)
- NCF1 (neutrophil cytosolic factor 1)
- NCF1C (neutrophil cytosolic factor 1C (pseudogene))
- GIMAP5 (GTPase, IMAP family member 5)
- IRF2 (interferon regulatory factor 2)
- LCP2 (lymphocyte cytosolic protein 2)
- SP140 (SP140 nuclear body protein)
- SIGLEC9 (sialic acid binding Ig like lectin 9)
- GZMB (granzyme B)
- SAMD9L (sterile alpha motif domain containing 9 like)
- CASP1 (caspase 1)
- TLR8 (toll like receptor 8)
- B2M (beta-2-microglobulin)
- SRGN (serglycin)
- FAS (Fas cell surface death receptor)
- TASL (TLR adaptor interacting with endolysosomal SLC15A4)
- SELL (selectin L)
- ARHGAP25 (Rho GTPase activating protein 25)
- MYO1F (myosin IF)
- TRAF3IP3 (TRAF3 interacting protein 3)
- IL23R (interleukin 23 receptor)
- NKG7 (natural killer cell granule protein 7)
- PSTPIP1 (proline-serine-threonine phosphatase interacting protein 1)
- ERAP1 (endoplasmic reticulum aminopeptidase 1)
- CD300A (CD300a molecule)
- CARD16 (caspase recruitment domain family member 16)
- AOAH (acyloxyacyl hydrolase)
- DOK2 (docking protein 2)
- ITGB2 (integrin subunit beta 2)
- ITGAX (integrin subunit alpha X)
- NCF2 (neutrophil cytosolic factor 2)
- HCLS1 (hematopoietic cell-specific Lyn substrate 1)
- CCL5 (C-C motif chemokine ligand 5)
- LILRB1 (leukocyte immunoglobulin like receptor B1)
- LILRB2 (leukocyte immunoglobulin like receptor B2)
- IL10RA (interleukin 10 receptor subunit alpha)
- APBB1IP (amyloid beta precursor protein binding family B member 1 interacting protein)
- GIMAP2 (GTPase, IMAP family member 2)
- CCR2 (C-C motif chemokine receptor 2)
- TAGAP (T cell activation RhoGTPase activating protein)
- STAT4 (signal transducer and activator of transcription 4)
- CD2 (CD2 molecule)
- CD52 (CD52 molecule)
- TLR4 (toll like receptor 4)
- BTN3A3 (butyrophilin subfamily 3 member A3)
- CST7 (cystatin F)
- SNX20 (sorting nexin 20)
- SASH3 (SAM and SH3 domain containing 3)
- DPEP2 (dipeptidase 2)
- ITGAL (integrin subunit alpha L)
- FCER1G (Fc epsilon receptor Ig)
- PLEK (pleckstrin)
- TMEM71 (transmembrane protein 71)
- BCL2A1 (BCL2 related protein A1)
- GPR183 (G protein-coupled receptor 183)
- APOBEC3G (apolipoprotein B mRNA editing enzyme catalytic subunit 3G)
- NCF4 (neutrophil cytosolic factor 4)
- TYROBP (transmembrane immune signaling adaptor TYROBP)
- FCGR3A (Fc gamma receptor IIIa)
- ALOX5AP (arachidonate 5-lipoxygenase activating protein)
- GMFG (glia maturation factor gamma)
- CYTH4 (cytohesin 4)
- IL2RG (interleukin 2 receptor subunit gamma)
- EVI2B (ecotropic viral integration site 2B)

Gene set: Behcet disease ORPHA:117
